Organism: Bos taurus
Source: Gene Ontology annotations
Aspect: cellular component
Evidence codes: IBA biological aspect of ancestor; IEA electronic annotation

Genes annotated directly (4):
- BARD1 (BRCA1 associated RING domain 1): part of, IBA; IEA
- BRCA1 (BRCA1 DNA repair associated): part of, IEA; IBA
- NBN (nibrin): part of, IEA
- RAD50 (RAD50 double strand break repair protein): part of, IEA

GO term: BRCA1-C complex
A protein complex that contains the BRCA1-BARD1 heterodimer, CtIP and Mre11/Rad50/NBS1 (M/R/N) complex, and binds to DNA at DNA damage sites. BRCA1-C binding ta damaged DNA is required for DNA damage-induced Chk1 phosphorylation and the G2/M transition checkpoint.
Identifier: GO:0070533
Parent terms: is a nuclear protein-containing complex
